GO term: calcium ion transport
Species: Canis lupus familiaris
Database: Gene Ontology annotations
Description: The directed movement of calcium (Ca) ions into, out of or within a cell, or between cells, by means of some agent such as a transporter or pore.
Identifier: GO:0006816
Synonyms: calcium transport
Parent terms: is a metal ion transport
Child terms with annotated genes: store-operated calcium entry (8); Golgi calcium ion transport (1); sarcoplasmic reticulum calcium ion transport (10); calcium ion import (28); calcium ion transmembrane transport (174); calcium ion export (2); calcium ion import into cytosol (24)
Aspect: biological process
Evidence codes: IBA biological aspect of ancestor; IEA electronic annotation; ISS sequence or structural similarity

Genes annotated directly (2):
- CNGA1 (cyclic nucleotide gated channel subunit alpha 1): involved in, IEA; ISS
- CCL3 (chemokine (C-C motif) ligand 3): involved in, ISS

Genes annotated directly: involved in, IBA (24):
- CACNB2 (calcium voltage-gated channel auxiliary subunit beta 2)
- CHRNA1 (cholinergic receptor nicotinic alpha 1 subunit)
- CHRNA10 (cholinergic receptor nicotinic alpha 10 subunit)
- CHRNA2 (cholinergic receptor nicotinic alpha 2 subunit)
- CHRNA3 (cholinergic receptor nicotinic alpha 3 subunit)
- CHRNA4 (cholinergic receptor nicotinic alpha 4 subunit)
- CHRNA5 (cholinergic receptor nicotinic alpha 5 subunit)
- CHRNA6 (cholinergic receptor nicotinic alpha 6 subunit)
- CHRNA7 (cholinergic receptor nicotinic alpha 7 subunit)
- CHRNA9 (cholinergic receptor nicotinic alpha 9 subunit)
- CHRNB1 (cholinergic receptor nicotinic beta 1 subunit)
- CHRNB2 (cholinergic receptor nicotinic beta 2 subunit)
- CHRNB3 (cholinergic receptor nicotinic beta 3 subunit)
- CHRNB4 (cholinergic receptor nicotinic beta 4 subunit)
- CHRND (cholinergic receptor nicotinic delta subunit)
- CHRNG (cholinergic receptor nicotinic gamma subunit)
- HTR3A (5-hydroxytryptamine receptor 3A)
- HTR3B (5-hydroxytryptamine receptor 3B)
- HTR3C (5-hydroxytryptamine receptor 3C)
- HTR3E
- LOC478649 (5-hydroxytryptamine receptor 3C-like)
- LOC488101 (5-hydroxytryptamine receptor 3C-like)
- TRPM1 (transient receptor potential cation channel subfamily M member 1)
- TRPM6 (transient receptor potential cation channel subfamily M member 6)

Genes annotated directly: involved in, IEA (47):
ATP2C2, SLC8A1, ATP2A2, TRPV6, ANXA6, CACNA2D1, CACNG3, SLC24A1, ITPR2, CCR1, SLC8A3, CDH23, CACNG2, ITPR3, PANX1, ATP2B2, CNGA2, SLC8A2, CACNG7, CCR5, CACNA1D, CNGB3, CNGA3, ATP2C1, CACNG4,
ATP2B1, TRPV5, ATP2A3, RAMP3, RYR3, RYR2, ITPR1, TRPV4, GHITM, CNGB1, CACNG1, SELENOK, CACNG6, ATP2A1, CACNG8, RYR1, CCL8, A0A8I3P142, CACNG5, LETM1, TMEM165, PKD2

Genes annotated directly: involved in, IBA; IEA (5):
- RAMP2 (receptor activity modifying protein 2)
- CATSPER1 (cation channel sperm associated 1)
- RAMP1 (receptor activity modifying protein 1)
- TRPM7 (transient receptor potential cation channel subfamily M member 7)
- PKD1L1 (polycystin 1 like 1, transient receptor potential channel interacting)

Further genes annotated to more specific terms (138):
A0A8I3MQ85 A0A8I3MUS1 A0A8I3NNK4 AFG3L2 ANO9 ATP2B3 ATP2B4 CACHD1 CACNA1A CACNA1B CACNA1C CACNA1E CACNA1F CACNA1G CACNA1H CACNA1I CACNA1S CACNA2D2 CACNA2D3 CACNA2D4 CACNB1 CACNB3 CACNB4 CALHM1 CATSPER2
CATSPER3 CATSPER4 CCL19 CCL21 CCR7 CHERP CRACR2A CRACR2B DDIT3 EDN1 EDNRA EDNRB ERO1A FAIM2 GAS6 GP9 GRIN1 GRIN2A GRIN2B GRIN2C GRIN2D GRIN3A GRIN3B GRM7 HSF4
HSPA9 HTR2A HTR2B HTR2C IBTK ITGAV LCK LETM2 MAIP1 MCOLN1 MCU MCUB MCUR1 MICU1 MICU2 MICU3 NALF1 NALF2 ORAI1 ORAI2 ORAI3 P2RX1 P2RX2 P2RX3 P2RX4
P2RX5 P2RX6 P2RX7 PANX3 PKD1L3 PKD2L1 PKD2L2 PKDREJ PLCB1 PLCB2 PLCB3 PLCB4 PLCE1 PLCG1 PLCG2 PLCH1 PLCH2 PLCL1 PLCL2 PSEN1 PTPRC SCN11A SEC61A1 SELENON SLC24A2
SLC24A3 SLC24A4 SLC24A5 SLC25A23 SLC30A1 SLC35G1 SLC8B1 SMDT1 STIM1 STIM2 STIMATE TMBIM1 TMBIM4 TMBIM6 TMC1 TMC2 TMCO1 TMEM38A TMEM38B TPCN2 TRDN TRPA1 TRPC1 TRPC2 TRPC3
TRPC4 TRPC5 TRPC6 TRPC7 TRPM2 TRPM3 TRPM4 TRPM5 TRPM8 TRPV1 TRPV2 TRPV3 WNT3A
